Mustela nivalis: curated Gene Ontology annotations
Source: UniProt-GOA
Evidence codes: ISS sequence or structural similarity

mitochondrial inner membrane (cellular component, GO:0005743)
- MT-CYB (Cytochrome b): located in, ISS
